ADALIMUMAB
Homo sapiens, Harmonizome dataset DGIdb Drug Targets 2026

Link: https://dgidb.org/results?searchType=drug&searchTerms=ADALIMUMAB
Set type: drug
Association: protein-drug associations by data aggregation and curation
Measurement: association by data aggregation

Genes (35):
ATG16L1, CCNY, TANK, IL27, ATG5, SLC9A8, CRP, ZNF816, TF, EMSY, EYA4, KLRD1, HLA-E, CERS6, ATP5F1E, IVL, HFE, NCR3, NFATC2, TNFRSF1B, CASP9, NFKBIA, IL13, FCGR2B, TLR2,
CD40LG, ALPL, TLR9, HLA-DRB1, TNF, PTGER4, VEGFA, NR1I2, IL6, VDR
